Organism: Homo sapiens
Source: Enrichr library lncHUB lncRNA Co-Expression
Set type: genes whose expression correlates most with the named gene across public RNA-seq samples
Resource: https://amp.pharm.mssm.edu/lnchub/

Genes (100):
- ACSBG2 (acyl-CoA synthetase bubblegum family member 2)
- ACTL7A (actin like 7A)
- ACTL7B (actin like 7B)
- ACTL9 (actin like 9)
- ACTRT2 (actin related protein T2)
- ADAM30 (ADAM metallopeptidase domain 30)
- ADGRF4 (adhesion G protein-coupled receptor F4)
- ANKRD7 (ankyrin repeat domain 7)
- ARSI (arylsulfatase family member I)
- BCAR3 (BCAR3 adaptor protein, NSP family member)
- BOD1L2 (biorientation of chromosomes in cell division 1 like 2)
- BPIFA3 (BPI fold containing family A member 3)
- C10orf55 (chromosome 10 putative open reading frame 55)
- C10orf62 (chromosome 10 open reading frame 62)
- C16orf78 (chromosome 16 open reading frame 78)
- C16orf82 (chromosome 16 open reading frame 82)
- CAPZA3 (capping actin protein of muscle Z-line subunit alpha 3)
- CCDC42 (coiled-coil domain containing 42)
- CCDC70 (coiled-coil domain containing 70)
- CCT8L2 (chaperonin containing TCP1 subunit 8 like 2)
- CDH3 (cadherin 3)
- CETN1 (centrin 1)
- CIMIP4 (ciliary microtubule inner protein 4)
- CMTM2 (CKLF like MARVEL transmembrane domain containing 2)
- CSF2 (colony stimulating factor 2)
- CYLC2 (cylicin 2)
- DCBLD1 (discoidin, CUB and LCCL domain containing 1)
- F3 (coagulation factor III, tissue factor)
- FAM24A (family with sequence similarity 24 member A)
- FOSL1 (FOS like 1, AP-1 transcription factor subunit)
- FSCN1 (fascin actin-bundling protein 1)
- GARIN3 (golgi associated RAB2 interactor family member 3)
- GJB3 (gap junction protein beta 3)
- GK2 (glycerol kinase 2)
- GPR87 (G protein-coupled receptor 87)
- GTSF1L (gametocyte specific factor 1 like)
- H1-7 (H1.7 linker histone)
- HMGB4 (high mobility group box 4)
- IL1A (interleukin 1 alpha)
- IL24 (interleukin 24)
- INHBA (inhibin subunit beta A)
- IQCF2 (IQ motif containing F2)
- IQCF3 (IQ motif containing F3)
- IRGC (immunity related GTPase cinema)
- KIF2B (kinesin family member 2B)
- KRT14 (keratin 14)
- LAMA3 (laminin subunit alpha 3)
- LAMB3 (laminin subunit beta 3)
- LAMC2 (laminin subunit gamma 2)
- LELP1 (late cornified envelope like proline rich 1)
- LY6K (lymphocyte antigen 6 family member K)
- MEAK7 (MTOR associated protein MEAK7)
- MSANTD3 (Myb/SANT DNA binding domain containing 3)
- NRBF2 (nuclear receptor binding factor 2)
- ODF1 (outer dense fiber of sperm tails 1)
- OR4N4 (olfactory receptor family 4 subfamily N member 4)
- P3R3URF (PIK3R3 upstream open reading frame)
- PANX1 (pannexin 1)
- PAPOLB (poly(A) polymerase beta)
- PDHA2 (pyruvate dehydrogenase E1 subunit alpha 2)
- PGK2 (phosphoglycerate kinase 2)
- PLAU (plasminogen activator, urokinase)
- PLEK2 (pleckstrin 2)
- POM121L12 (POM121 transmembrane nucleoporin like 12)
- PPP3R2 (protein phosphatase 3 regulatory subunit B, beta)
- PRM1 (protamine 1)
- PRM2 (protamine 2)
- PRM3 (protamine 3)
- PRR30 (proline rich 30)
- RHOD (ras homolog family member D)
- RPS6KA4 (ribosomal protein S6 kinase A4)
- SACK1A (scaffolding CK1 anchoring protein A)
- SCP2D1 (SCP2 sterol binding domain containing 1)
- SPATA16 (spermatogenesis associated 16)
- SPATA19 (spermatogenesis associated 19)
- SPATA3 (spermatogenesis associated 3)
- SPATA31D3 (SPATA31 subfamily D member 3)
- SPATA31D4 (SPATA31 subfamily D member 4)
- SPEM1 (spermatid maturation 1)
- SPEM3 (SPEM family member 3)
- SPHK1 (sphingosine kinase 1)
- SPPL2C (signal peptide peptidase like 2C)
- SSMEM1 (serine rich single-pass membrane protein 1)
- STAT4 (signal transducer and activator of transcription 4)
- STK17A (serine/threonine kinase 17a)
- SUN3 (Sad1 and UNC84 domain containing 3)
- SUN5 (Sad1 and UNC84 domain containing 5)
- TENM2 (teneurin transmembrane protein 2)
- TEX38 (testis expressed 38)
- TEX44 (testis expressed 44)
- TEX51 (testis expressed 51)
- THSD1 (thrombospondin type 1 domain containing 1)
- TNP2 (transition protein 2)
- TPD52L3 (TPD52 like 3)
- TSSK1B (testis specific serine kinase 1B)
- TUBB6 (tubulin beta 6 class V)
- UBQLN3 (ubiquilin 3)
- ULBP2 (UL16 binding protein 2)
- ZNRF4 (zinc and ring finger 4)
- ZPBP (zona pellucida binding protein)

Gene set: LINC02098
